microRNA set: positive regulation of transforming growth factor beta3 production (GO:0032916)
Species: Rattus norvegicus
Database: miEAA, GO Annotations indirect mature

microRNAs (1):
rno-miR-181a-5p
